Organism: Macaca mulatta
Source: Gene Ontology annotations
Aspect: biological process
Evidence codes: IEA electronic annotation

Genes annotated directly (3):
- CCNT2 (cyclin T2): involved in, IEA
- USF1 (upstream transcription factor 1): involved in, IEA
- MON1B (MON1 homolog B, secretory trafficking associated): involved in, IEA

GO term: late viral transcription
The transcription of the final group of viral genes of the viral life cycle, following middle transcription, or where middle transcription doesn't occur, following early transcription. Involves the transcription of genes encoding structural proteins.
Identifier: GO:0019086
Parent terms: is a viral transcription
